Organism: Mus musculus
Source: SMPDB, Enrichment Map gene sets
Note: members projected from human orthologs

Genes (1):
- P2ry12 (purinergic receptor P2Y, G-protein coupled 12)

Pathway: Ticlopidine Metabolism Pathway
Identifier: SMP0000611
